sulindac
Homo sapiens, DSigDB

Evidence: ChEMBL activity

Targets (8):
- CYP1A2 (cytochrome P450 family 1 subfamily A member 2): AC50 12589.2 nM; AC50 3981.07 nM
- RXRA (retinoid X receptor alpha)
- EHMT2 (euchromatic histone lysine methyltransferase 2): Potency 8436.8 nM
- CYP3A4 (cytochrome P450 family 3 subfamily A member 4)
- CYP2C19 (cytochrome P450 family 2 subfamily C member 19)
- CYP2D6 (cytochrome P450 family 2 subfamily D member 6 (gene/pseudogene))
- CYP2C9 (cytochrome P450 family 2 subfamily C member 9): AC50 12589.2 nM; Potency 12589.3 nM
- KDM4E (lysine demethylase 4E): Potency 35481.3 nM
